# Klippel-Feil syndrome 2

Organism: Rattus norvegicus
Source: Rat Genome Database disease ontology annotations
Evidence codes: ISO sequence orthology

A Klippel-Feil syndrome that has material basis in homozygous mutation in the MEOX1 gene on chromosome 17q21.

Genes annotated directly (1):
- Meox1 (mesenchyme homeobox 1): ISO from OMIM; ISO from ClinVar PMID:25741868

Identifier: DOID:0080590
Synonyms: KFS2; Klippel-Feil syndrome 2, autosomal recessive; MEOX1-RELATED CONDITION
Parent terms: is a autosomal recessive disease; is a Klippel-Feil syndrome
